Organism: Homo sapiens
Source: Harmonizome dataset Pathway Commons Protein-Protein Interactions
Set type: interacting protein
Association: protein-protein associations from low-throughput or high-throughput protein-protein interaction data
Measurement: association by data aggregation

Genes (1):
- GSTA1 (glutathione S-transferase alpha 1)

Set: GSTA2
glutathione S-transferase alpha 2. Cytosolic and membrane-bound forms of glutathione S-transferase are encoded by two distinct supergene families. These enzymes function in the detoxification of electrophilic compounds, including carcinogens, therapeutic drugs, environmental toxins and products of oxidative stress, by conjugation with glutathione. The genes encoding these enzymes are known to be highly polymorphic. These genetic variations can change an individual's susceptibility to carcinogens and toxins as well as affect the toxicity and efficacy of some drugs. At present, eight distinct classes of the soluble cytoplasmic mammalian glutathione S-transferases have been identified: alpha, kappa, mu, omega, pi, sigma, theta and zeta. This gene encodes a glutathione S-tranferase belonging to the alpha class. The alpha class genes, located in a cluster mapped to chromosome 6, are the most abundantly expressed glutathione S-transferases in liver. In addition to metabolizing bilirubin and certain anti-cancer drugs in the liver, the alpha class of these enzymes exhibit glutathione peroxidase activity thereby protecting the cells from reactive oxygen species and the products of peroxidation. [provided by RefSeq, Jul 2008] (NCBI Entrez Gene Database, 2939)
Link: http://www.ncbi.nlm.nih.gov/gene/2939
